# PP cell, pancreas

Organism: Homo sapiens
Source: Human Reference Atlas ASCT+B tables
Organ: pancreas

Gene markers (4):
Pancreatic polypeptide, Synaptophysin, Chromogranin A, UCHL1

Located in: Islet of Langerhans
